PMC7299312-pgen.1008601.s017.xlsx-Endo I DM DE association-Unnamed 14 DMPK
Homo sapiens, Enrichr library Rummagene kinases

Study: PMC7299312
Set type: gene sets mined from supplementary tables of open-access papers
Resource: https://rummagene.com/

Genes (56):
- A1BG (alpha-1-B glycoprotein)
- ACYP2 (acylphosphatase 2)
- ANKRD11 (ankyrin repeat domain 11)
- ARMCX2 (armadillo repeat containing X-linked 2)
- ATF6 (activating transcription factor 6)
- BABAM2 (BRISC and BRCA1 A complex member 2)
- BASP1 (brain abundant membrane attached signal protein 1)
- BCAP29 (B cell receptor associated protein 29)
- CBFA2T2 (CBFA2/RUNX1 partner transcriptional co-repressor 2)
- CCDC178 (coiled-coil domain containing 178)
- CLASP2 (cytoplasmic linker associated protein 2)
- CPEB4 (cytoplasmic polyadenylation element binding protein 4)
- DNAH12 (dynein axonemal heavy chain 12)
- DNM3 (dynamin 3)
- DYNC2H1 (dynein cytoplasmic 2 heavy chain 1)
- DYNLT3 (dynein light chain Tctex-type 3)
- EHBP1 (EH domain binding protein 1)
- FAM174A (family with sequence similarity 174 member A)
- FBN1 (fibrillin 1)
- FBXL18 (F-box and leucine rich repeat protein 18)
- GIN1 (gypsy retrotransposon integrase 1)
- GLIS1 (GLIS family zinc finger 1)
- GLT1D1 (glycosyltransferase 1 domain containing 1)
- ITGA8 (integrin subunit alpha 8)
- ITPK1 (inositol-tetrakisphosphate 1-kinase)
- KLHDC8A (kelch domain containing 8A)
- LMO3 (LIM domain only 3)
- MAGI2 (membrane associated guanylate kinase, WW and PDZ domain containing 2)
- MMGT1 (membrane magnesium transporter 1)
- MUC1 (mucin 1, cell surface associated)
- MUC4 (mucin 4, cell surface associated)
- NAAA (N-acylethanolamine acid amidase)
- NAV2 (neuron navigator 2)
- PIGK (phosphatidylinositol glycan anchor biosynthesis class K)
- PPM1G (protein phosphatase, Mg2+/Mn2+ dependent 1G)
- PTPN4 (protein tyrosine phosphatase non-receptor type 4)
- PTPRU (protein tyrosine phosphatase receptor type U)
- RABGAP1L (RAB GTPase activating protein 1 like)
- REV1 (REV1 DNA directed polymerase)
- RNF128 (ring finger protein 128)
- RPS6KA2 (ribosomal protein S6 kinase A2)
- RRN3 (RNA polymerase I transcription factor RRN3)
- RRN3P2 (RRN3 pseudogene 2)
- SLC39A11 (solute carrier family 39 member 11)
- SLC44A1 (solute carrier family 44 member 1)
- SYCP1 (synaptonemal complex protein 1)
- SYT14 (synaptotagmin 14)
- TEX11 (testis expressed 11)
- TRIM34 (tripartite motif containing 34)
- TRIM6 (tripartite motif containing 6)
- TRIO (trio Rho guanine nucleotide exchange factor)
- TTN (titin)
- UBE4B (ubiquitination factor E4B)
- ZFC3H1 (zinc finger C3H1-type containing)
- ZNF449 (zinc finger protein 449)
- ZNF451 (zinc finger protein 451)
